Organism: Homo sapiens
Source: miEAA, miRTarBase mature

microRNAs (48):
hsa-miR-1-3p hsa-miR-1262 hsa-miR-128-3p hsa-miR-130a-3p hsa-miR-130b-3p hsa-miR-155-5p hsa-miR-16-2-3p hsa-miR-195-3p hsa-miR-19b-3p hsa-miR-301a-3p hsa-miR-301b-3p hsa-miR-302a-3p hsa-miR-302b-3p hsa-miR-302c-3p hsa-miR-302d-3p hsa-miR-302e hsa-miR-3064-3p hsa-miR-30a-5p hsa-miR-30c-5p hsa-miR-3666 hsa-miR-372-3p hsa-miR-373-3p hsa-miR-374b-5p hsa-miR-4295 hsa-miR-4317
hsa-miR-4506 hsa-miR-454-3p hsa-miR-4668-3p hsa-miR-4701-3p hsa-miR-4715-3p hsa-miR-5187-3p hsa-miR-519a-3p hsa-miR-519b-3p hsa-miR-519c-3p hsa-miR-520a-3p hsa-miR-520b-3p hsa-miR-520c-3p hsa-miR-520d-3p hsa-miR-520e-3p hsa-miR-548e-5p hsa-miR-548u hsa-miR-6502-3p hsa-miR-6512-5p hsa-miR-6736-5p hsa-miR-6881-3p hsa-miR-7161-5p hsa-miR-8063 hsa-miR-877-3p

microRNA set: ATP6V1C1
